Set: Neuroblastoma
Species: Homo sapiens
Database: Harmonizome dataset ClinVar Gene-Phenotype Associations 2025
Description: A neuroblastic tumor characterized by the presence of neuroblastic cells, the absence of ganglion cells, and the absence of a prominent Schwannian stroma formation.. A common neoplasm of early childhood arising from neural crest cells in the sympathetic nervous system, and characterized by diverse clinical behavior, ranging from spontaneous remission to rapid metastatic progression and death. This tumor is the most common intraabdominal malignancy of childhood, but it may also arise from thorax, neck, or rarely occur in the central nervous system. Histologic features include uniform round cells with hyperchromatic nuclei arranged in nests and separated by fibrovascular septa. Neuroblastomas may be associated with the opsoclonus-myoclonus syndrome. (From DeVita et al., Cancer: Principles and Practice of Oncology, 5th ed, pp2099-2101; Curr Opin Oncol 1998 Jan;10(1):43-51)|A common neoplasm of early childhood arising from neural crest cells in the sympathetic nervous system, and characterized by diverse clinical behavior, ranging from spontaneous remission to rapid metastatic progression and death. This tumor is the most common intraabdominal malignancy of childhood, but it may also arise from thorax, neck, or rarely occur in the central nervous system. Histologic features include uniform round cells with hyperchromatic nuclei arranged in nests and separated by fibrovascular septa. Neuroblastomas may be associated with the opsoclonus-myoclonus syndrome (MeSH). (Experimental Factor Ontology, EFO_0000621)
Link: http://www.omim.org/entry/227650
Set type: phenotype
Association: gene-phenotype associations by crowd-sourced curation
Measurement: genetic association by literature curation

Genes (5):
ALK, FANCA, KIF1B, PHOX2B, SDHC
